# Heart Failure

Organism: Homo sapiens
Source: miEAA, HMDD precursor

microRNAs (166):
hsa-let-7a-1, hsa-let-7a-2, hsa-let-7a-5p, hsa-let-7b, hsa-let-7c, hsa-let-7d, hsa-let-7e, hsa-let-7f-1, hsa-let-7f-2, hsa-let-7i, hsa-mir-1-1, hsa-mir-1-2, hsa-mir-100, hsa-mir-106b, hsa-mir-107, hsa-mir-10b, hsa-mir-122, hsa-mir-1246, hsa-mir-125a, hsa-mir-126, hsa-mir-129-2, hsa-mir-130a, hsa-mir-130b, hsa-mir-132, hsa-mir-133a-1,
hsa-mir-133a-2, hsa-mir-133b, hsa-mir-134, hsa-mir-135a-1, hsa-mir-135a-2, hsa-mir-136, hsa-mir-139, hsa-mir-142, hsa-mir-143, hsa-mir-145, hsa-mir-146a, hsa-mir-148a, hsa-mir-150, hsa-mir-155, hsa-mir-15b, hsa-mir-16-1, hsa-mir-16-2, hsa-mir-17, hsa-mir-181a-2, hsa-mir-181c, hsa-mir-182, hsa-mir-186, hsa-mir-18a, hsa-mir-18b, hsa-mir-192,
hsa-mir-195, hsa-mir-196a-1, hsa-mir-196a-2, hsa-mir-199a-1, hsa-mir-199a-2, hsa-mir-199b, hsa-mir-19a, hsa-mir-19b-1, hsa-mir-19b-2, hsa-mir-200c, hsa-mir-204, hsa-mir-205, hsa-mir-206, hsa-mir-208a, hsa-mir-208b, hsa-mir-20b, hsa-mir-21, hsa-mir-210, hsa-mir-211, hsa-mir-212, hsa-mir-214, hsa-mir-215, hsa-mir-216a, hsa-mir-216b, hsa-mir-218-1,
hsa-mir-218-2, hsa-mir-22, hsa-mir-221, hsa-mir-222, hsa-mir-223, hsa-mir-23a, hsa-mir-23b, hsa-mir-24-1, hsa-mir-24-2, hsa-mir-25, hsa-mir-26a-1, hsa-mir-26a-2, hsa-mir-26b, hsa-mir-27a, hsa-mir-28, hsa-mir-296, hsa-mir-297, hsa-mir-299, hsa-mir-29a, hsa-mir-29b-1, hsa-mir-300, hsa-mir-302a, hsa-mir-302b, hsa-mir-302c, hsa-mir-30a,
hsa-mir-30b, hsa-mir-30c-1, hsa-mir-30c-2, hsa-mir-30d, hsa-mir-30e, hsa-mir-32, hsa-mir-320a, hsa-mir-325, hsa-mir-328, hsa-mir-330, hsa-mir-339, hsa-mir-340, hsa-mir-342, hsa-mir-34a, hsa-mir-34b, hsa-mir-34c, hsa-mir-365a, hsa-mir-365b, hsa-mir-367, hsa-mir-372, hsa-mir-373, hsa-mir-375, hsa-mir-377, hsa-mir-378a, hsa-mir-381,
hsa-mir-382, hsa-mir-383, hsa-mir-423, hsa-mir-424, hsa-mir-425, hsa-mir-429, hsa-mir-432, hsa-mir-451a, hsa-mir-452, hsa-mir-454, hsa-mir-494, hsa-mir-497, hsa-mir-499a, hsa-mir-500a, hsa-mir-507, hsa-mir-508, hsa-mir-512-1, hsa-mir-512-2, hsa-mir-515-1, hsa-mir-515-2, hsa-mir-520a, hsa-mir-520b, hsa-mir-520c, hsa-mir-520d, hsa-mir-520e,
hsa-mir-520f, hsa-mir-520g, hsa-mir-520h, hsa-mir-523, hsa-mir-525, hsa-mir-526a-1, hsa-mir-526a-2, hsa-mir-526b, hsa-mir-539, hsa-mir-650, hsa-mir-665, hsa-mir-92a-1, hsa-mir-92a-2, hsa-mir-92b, hsa-mir-93, hsa-mir-98
